Organism: Rattus norvegicus
Source: Rat Genome Database disease ontology annotations
Evidence codes: ISO sequence orthology

Genes annotated directly (1):
- Kcnj11 (potassium inwardly-rectifying channel, subfamily J, member 11): ISO from OMIM; ISO from ClinVar PMID:10559219

Disease: Permanent Neonatal Diabetes Mellitus 2
Identifier: DOID:9006240
Synonyms: PNDM2
Parent terms: is a permanent neonatal diabetes mellitus
